Organism: Mus musculus
Source: CellMarker 2.0
Tissue: Spinal cord
Condition: normal

Marker genes (1):
- Cd3e (CD3 antigen, epsilon polypeptide): review (PMID 34132743)

Cell type: Lymphocyte, Spinal cord
Cell Ontology: CL:0000542
Papers: Single-cell analysis of the cellular heterogeneity and interactions in the injured mouse spinal cord. The Journal of experimental medicine 2021 (PMID 34132743)
